GOBP_LIGHT_ABSORPTION
Homo sapiens, MSigDB 2026.2.Hs, GO biological process

light absorption

Exact source: GO:0016037

Members (6):
OPN1LW, OPN1MW, OPN1MW2, OPN1MW3, OPN1SW, RHO
